microRNA set: organelle membrane contact site (GO:0044232)
Species: Homo sapiens
Database: miEAA, GO Annotations indirect mature

microRNAs (205):
hsa-miR-6130, hsa-miR-507, hsa-miR-4323, hsa-miR-450b-5p, hsa-miR-4717-3p, hsa-miR-4424, hsa-miR-508-5p, hsa-miR-3941, hsa-miR-378d, hsa-miR-6785-5p, hsa-miR-6501-3p, hsa-miR-192-5p, hsa-miR-4286, hsa-miR-4672, hsa-miR-4728-5p, hsa-miR-6883-5p, hsa-miR-6816-5p, hsa-miR-7-5p, hsa-miR-4466, hsa-miR-298, hsa-miR-149-3p, hsa-miR-1976, hsa-miR-1237-5p, hsa-miR-3180-3p, hsa-miR-8057,
hsa-miR-6514-5p, hsa-miR-1260b, hsa-miR-378f, hsa-miR-365b-5p, hsa-miR-4758-3p, hsa-miR-603, hsa-miR-7106-5p, hsa-miR-376b-3p, hsa-miR-509-3-5p, hsa-miR-4488, hsa-miR-362-3p, hsa-miR-3680-3p, hsa-miR-215-5p, hsa-miR-4653-3p, hsa-miR-6805-5p, hsa-miR-1227-3p, hsa-miR-488-5p, hsa-miR-6499-3p, hsa-miR-6849-3p, hsa-miR-4722-3p, hsa-miR-6129, hsa-miR-30a-5p, hsa-miR-3652, hsa-miR-6756-3p, hsa-miR-6779-3p,
hsa-miR-412-3p, hsa-miR-34a-5p, hsa-miR-4760-3p, hsa-miR-3199, hsa-miR-3158-5p, hsa-miR-7973, hsa-miR-6893-5p, hsa-miR-548ar-3p, hsa-miR-6777-3p, hsa-miR-24-3p, hsa-miR-605-3p, hsa-miR-4802-3p, hsa-miR-146a-5p, hsa-miR-8485, hsa-miR-4301, hsa-miR-3194-5p, hsa-miR-3156-3p, hsa-miR-765, hsa-miR-4510, hsa-miR-766-3p, hsa-miR-4476, hsa-miR-3688-3p, hsa-miR-5589-3p, hsa-miR-2053, hsa-miR-375-3p,
hsa-miR-378b, hsa-miR-106b-5p, hsa-miR-1321, hsa-miR-3171, hsa-miR-4515, hsa-miR-5698, hsa-miR-17-5p, hsa-miR-940, hsa-miR-6727-3p, hsa-miR-1193, hsa-miR-367-5p, hsa-miR-1260a, hsa-miR-548az-3p, hsa-miR-3127-3p, hsa-miR-505-5p, hsa-miR-885-3p, hsa-miR-744-3p, hsa-miR-6876-5p, hsa-miR-6778-3p, hsa-miR-630, hsa-miR-6512-3p, hsa-miR-3175, hsa-miR-5190, hsa-miR-1267, hsa-miR-365a-5p,
hsa-miR-4438, hsa-miR-1276, hsa-miR-370-5p, hsa-miR-6757-3p, hsa-miR-198, hsa-miR-329-3p, hsa-miR-6826-3p, hsa-miR-4687-3p, hsa-miR-6754-3p, hsa-miR-4418, hsa-miR-519d-3p, hsa-miR-21-5p, hsa-miR-4756-5p, hsa-miR-378i, hsa-miR-6076, hsa-miR-6797-3p, hsa-miR-8052, hsa-miR-193b-3p, hsa-miR-6808-5p, hsa-miR-6837-3p, hsa-miR-520d-5p, hsa-miR-3196, hsa-miR-20b-5p, hsa-miR-524-5p, hsa-miR-6808-3p,
hsa-miR-6801-5p, hsa-miR-378a-3p, hsa-miR-146b-3p, hsa-miR-6747-3p, hsa-miR-19b-3p, hsa-miR-3938, hsa-miR-4740-5p, hsa-miR-188-3p, hsa-miR-4739, hsa-miR-139-3p, hsa-miR-4276, hsa-miR-7844-5p, hsa-miR-4423-5p, hsa-miR-155-5p, hsa-miR-1249-5p, hsa-miR-8087, hsa-miR-1233-3p, hsa-miR-4740-3p, hsa-miR-376a-3p, hsa-miR-4430, hsa-miR-7151-3p, hsa-miR-504-3p, hsa-miR-378e, hsa-miR-6501-5p, hsa-miR-557,
hsa-miR-766-5p, hsa-miR-93-5p, hsa-miR-3654, hsa-miR-1269b, hsa-let-7c-3p, hsa-miR-4793-3p, hsa-miR-548a-3p, hsa-miR-675-5p, hsa-miR-3180, hsa-miR-548e-3p, hsa-miR-6133, hsa-miR-5582-3p, hsa-miR-509-5p, hsa-miR-6798-5p, hsa-miR-1914-5p, hsa-miR-4659b-3p, hsa-miR-4252, hsa-miR-6797-5p, hsa-miR-3120-3p, hsa-miR-340-5p, hsa-miR-6504-5p, hsa-miR-378h, hsa-miR-892b, hsa-miR-122-5p, hsa-miR-143-5p,
hsa-miR-3064-5p, hsa-miR-550b-2-5p, hsa-miR-3135b, hsa-miR-4330, hsa-miR-1245b-3p, hsa-miR-548g-3p, hsa-miR-7703, hsa-miR-6875-3p, hsa-miR-3664-5p, hsa-miR-4697-5p, hsa-miR-130b-3p, hsa-miR-4504, hsa-miR-4284, hsa-miR-5003-3p, hsa-miR-20a-5p, hsa-miR-3714, hsa-miR-124-3p, hsa-miR-6731-3p, hsa-miR-6720-5p, hsa-miR-548f-3p, hsa-miR-6832-3p, hsa-miR-1288-3p, hsa-miR-422a, hsa-miR-1269a, hsa-miR-4659a-3p,
hsa-miR-6127, hsa-miR-3692-3p, hsa-miR-7150, hsa-miR-7974, hsa-miR-378c
